Zc2hc1a
Mus musculus, miEAA, miRTarBase mature

microRNAs (2):
mmu-miR-190a-5p, mmu-miR-758-3p
